Organism: Homo sapiens
Source: DSigDB
Evidence: text mining of abstracts

Genes named with it (1):
- SLC25A20 (solute carrier family 25 member 20): PMID 21777677, 23016669, 21040624, 24365760, 21943953, 24494598

Compound: Flurothyl
